# Nasal and nasal-type NK/T-cell lymphoma

Organism: Homo sapiens
Source: DisGeNET, all sources
Class: Neoplastic Process

Score below 0.1, mostly text-mined (8):
- TRBV20OR9-2 (T cell receptor beta variable 20/OR9-2 (non-functional))
- PDLIM7 (PDZ and LIM domain 7)
- MS4A1 (membrane spanning 4-domains A1)
- TNFRSF8 (TNF receptor superfamily member 8)
- NCAM1 (neural cell adhesion molecule 1)
- NOS1 (nitric oxide synthase 1)
- NOS2 (nitric oxide synthase 2)
- KRT20 (keratin 20)

UMLS: C0558916
